Gene list: TG(16:1(9Z)/20:3(5Z,8Z,11Z)/18:1(11Z))
Species: Homo sapiens
Database: Harmonizome dataset HMDB Metabolites of Enzymes
Link: http://www.hmdb.ca/metabolites/HMDB48678
Set type: metabolite
Association: protein-metabolite associations by manual literature curation
Measurement: association by literature curation

Genes (34):
APOA1, APOA4, APOA5, APOB, APOC3, APOE, CD36, CEL, CES1, CETP, CPT1A, CPT1B, CPT2, DGAT1, DGAT2, LIPA, LIPC, LIPE, LIPF, LIPG, LPL, MGLL, MOGAT1, MOGAT2, MOGAT3,
MTTP, P4HB, PLB1, PNLIP, PNLIPRP1, PNLIPRP2, PNPLA3, PNPLA4, SLC27A1
